# d-Tubocurarine

Organism: Homo sapiens
Source: Probes & Drugs

Targets (5):
- CHRNA4 (cholinergic receptor nicotinic alpha 4 subunit): biochemical pActivity 5.85
- CHRNA3 (cholinergic receptor nicotinic alpha 3 subunit): biochemical pActivity 6.14
- ADRA1A (adrenoceptor alpha 1A): biochemical pActivity 5.16
- CHRNA2 (cholinergic receptor nicotinic alpha 2 subunit): biochemical pActivity 5.65
- CHRM2 (cholinergic receptor muscarinic 2): biochemical pActivity 7.01
